# LN464

Organism: Homo sapiens
Source: Harmonizome dataset DepMap CRISPR Gene Dependency
Set type: cell line
Association: gene-cell line associations by sensitivity of cell line to gene knockdown
Measurement: relative cell proliferation

Glioblastoma cell line (Cancer Dependency Map)

Genes (263):
GPR3, MTCL2, FAM24A, SLC39A3, FCRL2, NADK2, PODXL, SIGLEC8, LRRC52, STK11IP, PRSS1, IGFBP6, DUSP4, MICALL1, GRID1, KRT33B, OR5K1, FLAD1, TLK1, ALDH18A1, IQCF1, CCS, FFAR4, MAFF, FKBP10,
KIF2A, CLEC2L, POU1F1, IGFN1, SLF1, LIMS2, VGLL3, VSTM4, EIF2AK4, PELI3, ASF1A, MROH7, FCRLB, UBXN4, BRAF, RNFT1, GATAD1, CKB, ACY3, CCM2, OTOP2, ITPRIP, APOL3, CMSS1, PGP,
SPATA32, NPFF, CUEDC2, PDE8B, MCOLN2, HTR1F, CSRNP2, TSPAN2, ZNF517, EPS8L3, SOX10, ALKBH1, JPT1, EZH1, LGALS7, ETV5, IREB2, ASNS, LARP1, C6orf89, CELA3A, TSSK2, FBXO27, EMSY, SELP,
MAPK1, PPCDC, NSUN3, AOC2, ZNF780A, OR2A12, COX15, RAC3, FICD, ANKRD22, DUSP9, KRT25, GTF3C6, CENPQ, ST7L, ASPSCR1, EPHX4, AQP5, RPRM, MOB3C, CAPRIN2, IFRD2, CLEC4M, NR0B2, COL4A6,
HPR, ZSCAN20, SLC25A19, FNDC8, NFE2L1, FCRL3, MED16, ZNF236, PLXNA4, KDM5C, SLC31A1, MICA, GARIN1A, ADCY6, TBX2, ZNF532, TNFSF9, RHBDF2, NBN, RAVER1, WNT2B, KLK12, ALG12, MUTYH, THAP12,
OTUD6B, RGSL1, UBASH3B, TPK1, DDI2, SPMIP6, RIMS3, KRT80, ETV3L, SLC2A11, RCBTB1, PPHLN1, E2F5, RAB40A, NFAT5, SLC16A1, NOAZFP, ATP8A2, SYTL1, ZC3H10, TFAP2A, PDHA1, ELOA, RXFP4, DSCC1,
ZEB2, PGLYRP4, ARHGEF5, MMACHC, GNPNAT1, GTF2H5, NGFR, ARHGEF35, DHRS4L2, CRABP1, PITRM1, SRM, PRRC1, CALCR, FASN, KEAP1, CSNK1A1L, DCST1, CYB5D1, CCDC6, GPR26, H3C3, CYP4A11, MARCHF11, OXSM,
ALDH9A1, KRT86, KRTAP4-6, SDHA, KHDC3L, ADGRA1, MECR, COA6, PRRT4, SLC38A2, KCNJ14, MAP2K1, NR1I3, OR6C3, SLC1A7, NMNAT1, CYB5R4, NKAIN1, RHAG, COX19, CD40, DLD, CDH23, MLNR, PCDHA9,
REG3G, TFPT, POLE3, RSPRY1, NSMCE4A, KRTAP6-1, TRUB2, KYAT1, FADS6, OTUD5, GJD2, DAB2IP, NEK1, MTG1, ZFX, SULT1A1, PRUNE1, ZW10, SPPL2C, YTHDF1, ODR4, HPDL, FAM78B, PGM3, LEO1,
KLHL27, SESTD1, HAP1, PET100, CHTF18, NCOA4, PRKAR1A, MYBPH, CALB2, COL23A1, VWC2, UXS1, GBP1, LIPT1, HTR3C, LCMT1, IFNA1, HNRNPA2B1, ATP6V0A1, HTN3, GAN, FAT2, TRIP12, TRAPPC2L, NAIF1,
MBD6, CCDC74B, ENTPD1, MMP11, CUZD1, OR4D2, ATP6V0A4, SOX9, OR11H6, PDZK1IP1, LRRC71, AKIRIN1, RPL41

Link: https://depmap.org/portal/cell_line/ACH-000676
